Anaplasia
Homo sapiens, Harmonizome dataset DisGeNET Gene-Disease Associations

Link: https://www.disgenet.org/browser/0/1/0/C0854821
Set type: disease
Association: gene-disease associations curated from genetic association studies
Measurement: genetic association by data aggregation from genome-wide association and other genetic association studies

Genes (1064):
KIFC1, FOLR1, MSH4, TG, KLK3, IGF1, MITF, EPHA1, FABP7, IGFBP5, CTLA4, NDRG2, FOXO1, BRD4, CDKN2B, BCKDHB, IRS1, CCND1, S1PR1, HRAS, RASSF1, CYP3A4, JAK3, NR1I3, RBP1,
TRIM13, CASP14, MYLK3, OLIG2, G0S2, CCK, ID1, SLCO6A1, COX8A, IGF1R, TPCN1, SMARCA1, MYLK2, DCTN6, PIK3CB, PPBP, MET, MAFK, GZMB, TGFBR1, MARCKSL1, OIT3, SMAD7, CEACAM3, BUB1B,
ALPK2, TFCP2L1, ENTPD5, TIE1, SLC12A9, ATF3, RAF1, HEY1, DCX, LOC102724023, ATM, KLRK1, GGT1, CAD, TWIST1, RXRG, LIN7A, ING5, OLIG1, MKI67, EBAG9, GRN, APOL1, EPCAM, AGTR1,
ZNRD2, SCD, TP53I3, IMPACT, DECR1, IFNB1, CAV1, FN1, TGFB2, SDCBP2, CORO1A, METTL3, TAFAZZIN, HAVCR2, SERPINA3, DUSP1, PLK2, TNF, LATS1, NSMF, MMP26, ARR3, SOD2, CBS, HEY2,
MAPK8, TRIM28, AXIN2, FGF9, FBLIM1, NPM1, PATZ1, DMBT1, BCL6, F3, SFXN1, GREM1, ANO1, SSTR1, RB1, RAN, PTPN11, CEACAM7, LAT, FDPS, RECQL5, TGM2, SDC3, RUBCN, TP53,
CD68, CASR, ANGPTL4, SLTM, PAX8, ESR2, PCNA, LGALS7, GPC3, MADD, LPL, NUPR1, MTDH, HNF4A, KDR, TMEM158, TMED7, MEN1, NR4A3, SELENOP, NFE2L2, TYR, THOC5, PTEN, PTBP1,
IL1B, TRIM8, SHBG, VEGFC, DNMT1, TP63, KLF5, DCC, IRF4, TCF7, PAX5, IGFBP2, LDB1, CDK6, POLDIP2, NPEPPS, NHERF1, CDK4, DUOX1, STAT5A, GOT2, BUB1, STAR, LZTR1, AQP1,
GNRH1, ARID1A, PGD, ZNF668, GPR162, RTBDN, ICAM1, RPS14, HSPA9, DNER, LGALS3, CNR2, CNN3, SIK1, FOS, LIMK1, RPL6, G6PD, NCOA3, CASK, GAA, STS, UBE2I, APP, HBB,
ACVRL1, APOBEC1, RXFP1, TRAF6, VEGFA, SENP6, PCLAF, TXNIP, MAOA, PRKAR1A, TPO, GATM, METAP2, STOML2, CD27, GADD45G, RHOA, COMT, IL21R, CIC, INSRR, PADI4, ANXA2, FGF13, ADAMTSL4,
ULBP2, PDGFA, DBI, CLDN2, PKD1, MMP7, GADL1, GDF1, SLC16A2, AKT1, NOX4, TMOD1, ANGPT2, SKP2, SMARCE1, GDF11, CD151, CEP85L, RNF213, EPHX1, BMS1, FURIN, TEK, NFKB1, MRC2,
RXFP2, PTOV1, LGR5, UHRF1, TGFA, CD55, MMP2, TF, LIN28B, FOSB, APOD, WLS, ID3, AURKB, SRC, EPHB4, MRTFA, CRYAB, RASA1, GSS, APTX, MYCN, WT1, SYTL2, PRDX2,
VTN, GSK3A, ADCY5, SETD2, EPHB2, IDO1, AR, PTCH1, BMI1, BDNF, GOPC, TICAM2, SPARC, RAD51, TGIF2, FOXC2, IL2, SLC1A2, BCL2A1, FOXA1, PIK3C3, KRT7, TPM3, DICER1, UVRAG,
RCN1, FGF2, POU5F1, HSPB3, CD163, SOCS3, PLAU, ZEB1, ALK, SESN2, CLC, SPG7, REN, PSMD10, MLANA, NKX2-1, LIAT1, TAGLN, NFYB, PIK3CA, TBC1D9, YWHAZ, THG1L, DTX1, IL6,
TLR4, RTEL1, EGF, PAEP, HSPB1, PECAM1, DEPTOR, COL5A1, NTS, PPP1R13L, TAS2R38, TIGIT, MOK, NCOA1, DUSP4, TCF3, PARD3, ATG7, DYM, ACTB, LOC102724428, SLC5A5, MUC5B, L1CAM, MIB1,
FDXR, SLC7A5, MED1, CD82, FOXD3, FOXC1, DDC, PDPN, SRSF2, KITLG, MSH2, EZH2, RIGI, CDCA7L, UCP2, PDCD1, TSTD1, ROS1, CFTR, S100A6, TP73, FES, MTSS1, MSH6, EIF5A,
PLA2G4A, VDR, RAB3A, B3GAT1, PIK3CD, CCN4, ENO2, XIAP, ABCB1, TMPRSS11D, TCP1, TKT, GLYAT, PIEZO1, SMAD1, HNRNPA1, COMP, ATP1B2, DOT1L, POLD3, DPP4, H3-3A, CYP24A1, S1PR2, CEMIP,
NTRK1, THRSP, RAP1GAP, ALB, ANXA1, ECRG4, KLRC4-KLRK1, RASD1, AGER, IL4, SAV1, KLF6, SLPI, PGAM1, NOS2, ADM, SRF, MDM4, RPL3, TIMP3, PAPPA, LRP6, TFPI2, XPO1, IL4R,
THOC2, F9, B3GNT6, UBE2D1, AIMP2, THBS1, TERT, NF1, RASGRF2, AXIN1, ADGRE5, VPS51, AGT, GLO1, DUSP26, DCT, KRAS, GATA4, SGK1, SLC5A8, CSF2, ZC3H12A, PDIK1L, CHPT1, IFI27,
EFEMP1, LATS2, GLRX, NEUROD1, ATP23, LRRN2, NFATC2, NRAS, ESRRG, MYF5, HK2, S100A8, GPR39, ADGRE2, TAB2, CCR7, WWTR1, PTGDS, EIF4E, SCT, ERBB3, TAF1, DKK3, TCL1A, SUZ12,
SERPINE1, PPARA, RAC1, TUSC2, MAP2, KATNB1, ETS1, APIP, GATAD2B, CDKN2C, ACACA, MMP1, FOLH1, SMARCA4, DLL3, ALDH1A2, KLHL27, ATP2A2, MT-CO1, ALDH1A3, CD24, ERG, MMP9, PSMA4, INSIG1,
BMP2, FHIT, IL22, TGFBR2, DIO1, CHRM3, PGR, IDH1, NAMPT, FHL2, COL1A1, CNTF, KHDRBS1, GATA6, FGF1, STAT1, GATD3, BRCA1, OGFR, OVOL2, GRAP2, TRAF1, CSN2, CDKN2A, DIS3L2,
SSTR2, TUBB3, KMT2D, TBX1, PSMD9, KYAT1, SNAI2, SATB2, CDKN3, GCG, PIK3R1, APOE, GLI1, EREG, SHMT1, F11R, WDR1, PDGFRB, MPIG6B, SHC3, MAPKAP1, POSTN, LAMC2, SLC6A3, CDKN1A,
SOX2, ACSL1, DUSP6, HBA1, TNFRSF10A, CCL2, TMSB10, ERCC1, TGFB1, FXYD3, MT-CO2, TNFRSF13C, SCARB1, SDC1, SETX, PEBP1, ADAMTS4, SMAD4, MT1A, BHLHA15, SNCA, SUMO1, AGFG2, IGFBP3, STRN,
TWIST2, ALCAM, NF2, TNFSF10, SPINT2, NME1, STMN1, ACKR3, RASAL1, RNF19A, MAP2K7, RNH1, TLR2, POT1, KCNH2, CDC42, TRPS1, CCNA1, CXCL12, CHI3L1, TIA1, SOX17, TSPAN4, SCO2, MAP2K1,
PROX1, ZAR1, SPINT1, GNAI2, GLIPR1, ENO1, ELAVL2, APCS, EIF1AX, SORT1, CD274, VEGFD, RTL1, IFNA13, KRT20, KLB, KRT8, DHDDS, SNAI1, TFEB, ACVR1, S100A1, H2AZ1, IL21, TCL1B,
CYP19A1, DLEU7, MMP25, RAI2, FASLG, TOP2A, SERPINA6, TYMP, CAPZB, H3-3B, PDGFB, MMP19, F2RL2, SPTBN1, PSME1, CDK1, ALOX12, ITGAV, BCL2L1, FABP4, PJA2, CDH1, SLC43A2, MDH2, XBP1,
CCNH, SIRT1, ACTG1, MCM5, LSR, MYB, ACSL5, S100A7, MC2R, YBX1, HSPA4, HHEX, RMDN3, HIF1A, RMDN1, SLC25A10, MGMT, ABR, CYC1, TJP1, BAG3, GATA3, GSTK1, PPARG, AHSA1,
MUC1, SLC2A1, RET, CMA1, DKC1, QRSL1, SPDEF, PLAAT4, TSC2, EGFR, MGP, ANXA6, ACE2, TLN1, HDAC1, DES, TLE4, CEACAM5, ACTG2, KIF15, RMDN2, AMFR, BRMS1, GSTT1, SSTR4,
JUN, RBP4, ENG, SPP1, KLF4, ONECUT1, FOXJ1, SPAG5, CNN1, BSG, MIF, PDGFRA, SNCG, HNRNPA2B1, THY1, CDKN1C, NGF, CDKN1B, AKT2, S100B, UBE2C, HMGA2, AQP4, CD74, TNC,
MME, FGFR2, RAPGEF3, PSME3, LPAR1, CXCL8, ID4, CAT, AREG, CALR, GRIA1, PYGO2, CDC73, FGFR4, LY96, SMAD3, LIG4, NFIC, TACSTD2, IDH2, NRG1, ESR1, YAP1, EML4, VIM,
MYLK, ELAVL1, TRAF3IP2, IL32, DOCK3, SPC24, EDN1, ASPM, FOXE1, TCF12, ARHGAP24, SOCS1, GDA, NOTCH1, GRPR, SH2D1A, APC, MAT2A, TM7SF2, TTF1, PSG2, PROM1, ABCG2, LMO4, FSD1L,
LOX, PDX1, NOTCH3, NES, SYK, SYBU, JAK2, IYD, LPA, CTNNB1, HERPUD1, PEA15, CD1D, PTHLH, SMARCB1, CXADR, MDM2, LAMC1, FLT4, TSPO, RNMT, MTOR, BCL2, OTX2, NOTCH2,
FAS, CTSD, RNF2, PROS1, DPYD, PTGS1, ITK, NUP88, SLC38A5, MSN, TMEM37, BCL9L, CSF3, MCM7, CDH13, ATRX, SST, CCL28, CXCR4, AFP, MERTK, FOXM1, BNC1, CYGB, CCDC6,
IGF2, SHQ1, COMMD3-BMI1, PSAT1, ACAN, TERF1, TFRC, RIPK4, TMED7-TICAM2, ANGPT1, MMP3, ACTN4, MUM1, SLC12A2, BNIP3, CRK, CD44, CDK2, MPZL1, E2F1, MAPK14, VAMP8, LDHA, KRT71, SYMPK,
RDH10, MYOCD, STAT3, IL6ST, HMGA1, TFG, DDX5, ATRN, PHB1, CEP55, KIAA1549, RAP2A, PLAUR, POU1F1, PRLR, MYC, TCEAL4, EEF1A1, MMP13, SMUG1, GDNF, RGPD2, SATB1, TSC22D1, GDF15,
SMAD2, AZIN2, DCUN1D1, HSPA5, CASP9, TP53BP1, S100A9, LAT2, NOG, KAT5, AKR1B1, MMUT, PODXL, INO80, BCL7C, MAPK3, VDAC2, ITGA5, URI1, LCN2, INSL3, NRP1, ATP7B, KRT5, INS,
TNFRSF8, CCN2, ATF7IP, HMGB1, CD70, EBI3, RYBP, TMEM97, GSC, SERPINA1, ERBB2, SNRPD3, RBPMS2, BASP1, ABCC1, OSM, DUSP22, XDH, NTRK2, CLDN1, IL10, HDAC2, CCDC80, HPSE, CCNO,
GJB2, NLRC5, FASN, S100A4, CXCL10, NEUROG3, BTG3, CFAP276, USP14, GPLD1, TMEM184C, ANG, NLRP3, FOSL1, ITCH, DLG3, CKAP4, KIT, G3BP1, MSX1, CD99, CIB1, SALL4, GJA1, MRO,
CCND2, CA9, FOXO3, POLD2, ELF3, DNMT3B, CCN1, CASP3, GFAP, SCG5, ADAM15, IFNA1, IQGAP1, GPI, BCL9, HES1, WNT3A, CALD1, PAX2, PRDX1, ALDH1A1, OXT, MCM6, NDRG1, IL18R1,
TFAP2A, ASAH1, NDN, GSK3B, CDK12, FGFR1, NCOA4, TUBB2B, CBX7, CRABP2, HOXB7, MAP1LC3A, CLDN7, PIK3CG, CSN3, EED, PTCH2, MAP1LC3B, AZGP1, SLC20A1, PLA2G4C, TCF21, MEF2C, DAB2, TSHR,
IGFBP7, NOS1, HSPB2, SGSM3, SULT1C2, RELA, IL11, MAFA, SYP, PTPRJ, PTGS2, BAP1, PTN, ARID1B, EZR, HGF, CD34, PTGER4, KRT18, USP22, TYRP1, CDS1, CYP27B1, RPE65, AMER1,
CSNK2A2, ANXA4, FSD1, ATP5IF1, ASCL1, ILK, COL6A3, ROBO3, CEBPB, CD38, PLAG1, PLK1, FUBP1, KIF14, TMPRSS2, SOX9, NFATC1, TCF7L2, SSTR5, DCN, TEAD1, SPAG9, ADHFE1, BMP4, BRAF,
SOX5, IFNG, CCR4, PKM, GSTP1, TET2, POLA1, ADAM12, VHL, MAPK1, MMP12, ZHX2, CD177, FUCA1
